D-myo-inositol (3,4,5,6)-tetrakisphosphate biosynthesis
Mus musculus, MouseCyc, ConsensusPathDB

Genes (1):
Itpk1
